Organism: Danio rerio
Source: ZFIN single-gene phenotypes, by affected structure or process
Aspect: zebrafish anatomy

Genes whose perturbation gives this phenotype (2):
- scn1laa (sodium channel, voltage-gated, type I-like, alpha): (voltage-gated sodium channel complex decreased functionality) WT + MO1-scn1laa ZDB-PUB-050201-2
- scn8aa (sodium channel, voltage gated, type VIII, alpha subunit a): (voltage-gated sodium channel complex decreased functionality) WT + MO1-scn8aa ZDB-PUB-050201-2

Further genes annotated to more specific terms (131):
smpx, synj1, psmc3, nsfa, myo6b, trmu, lman2la, tmc2a, ush1c, cog4, adrb1, espn, glulb, ak2, kremen1, eya1, lhfpl5b, grhl1, pax5, ptpn11a, kif3a, ehd3, mib1, crb1, eya4,
col17a1b, arl13b, thoc1, cldn3c, ift54, tal1, ift70, gcm2, fgf3, anos1a, plecb, hnf1ba, ap1b1, ascl1a, ca15a, sspo, myo6a, gata3, atp6v1b2a, fmr1, trnt1, adrb2b, ntn1a, pcdh15a, lrp5,
pgk1, dctn2, wdr35, trrap, cdh23, kif11, fgfr1a, atp6v1f, neurod1, ift88, slc26a2, atoh1a, ifnlr1, clrn2, myo7aa, canx, pi4kb, mir15a-1, cdh2, tomt, slc4a1b, top2b, rerea, cdc14aa, dcdc2b,
cib2, dzip1, dync2h1, neurog1, sox2, ca2, adcy1b, grxcr1a, emx2, atp6v0d1, ctbp2l, ndrg2, tmem132e, dmxl2, gata2a, dusp14, notch1a, ascl1b, slc17a8, irf7, atoh1b, yap1, s1pr2, rbm24a, atp2b1a,
ift122, atp6ap1b, grna, isl1a, gpr156, pleca, hdac3, slc4a2b, atp6v1b2b, ift46, clrn1, mir18a, itga8, slc44a4, unm_ty85e, cfap298, prox1a, msrb3, camk2g1, chm, cgnb, tmie, get1, prps1a, tmc1,
cacna1da, vangl2, wars1, ush1ga, pkd2l1, foxj1b

Phenotype: mechanoreceptor cell
A cell specialized to transduce mechanical stimuli and relay that information centrally in the nervous system.
Identifier: ZFA:0009120
Synonyms: mechanoreceptor cells
Parent terms: is a receptor cell (sensu Animalia)
Child terms with annotated genes: cerebrospinal fluid contacting neuron (15); hair cell (116)
